# sialylated

Organism: Homo sapiens
Source: Harmonizome dataset GeneRIF Biological Term Annotations
Set type: biological term
Association: gene-biological term associations from literature-supported statements describing functions of genes
Measurement: association by literature curation

Genes (23):
SELE, FCN1, FSHB, KCNA5, APOM, CGA, SIGLEC9, NRP2, KCNA4, ADIPOQ, CFH, LGALS8, TF, DMBT1, MUC1, PTX3, GP1BA, SIGLEC5, ITGB1, SERPINA1, SELP, ST8SIA4, EPO
